# Generalized seizures

Organism: Homo sapiens
Source: DisGeNET, all sources
Class: Disease or Syndrome

Score 0.3 or more (101):
- BDNF (brain derived neurotrophic factor)
- FOS (Fos proto-oncogene, AP-1 transcription factor subunit)
- HTR1A (5-hydroxytryptamine receptor 1A)
- IL6 (interleukin 6)
- SLC2A1 (solute carrier family 2 member 1)
- TSC2 (TSC complex subunit 2)
- SLC12A5 (solute carrier family 12 member 5)
- ABAT (4-aminobutyrate aminotransferase)
- ACAT1 (acetyl-CoA acetyltransferase 1)
- ACHE (acetylcholinesterase (Yt blood group))
- ADCYAP1 (adenylate cyclase activating polypeptide 1)
- ADORA2A (adenosine A2a receptor)
- ADRA1B (adrenoceptor alpha 1B)
- AGT (angiotensinogen)
- ALAD (aminolevulinate dehydratase)
- ALPL (alkaline phosphatase, biomineralization associated)
- APEX1 (apurinic/apyrimidinic endodeoxyribonuclease 1)
- APOE (apolipoprotein E)
- ATP7A (ATPase copper transporting alpha)
- BCHE (butyrylcholinesterase)
- CAT (catalase)
- CCK (cholecystokinin)
- CHAT (choline O-acetyltransferase)
- CHRM1 (cholinergic receptor muscarinic 1)
- CHRNA3 (cholinergic receptor nicotinic alpha 3 subunit)
- CHRNA4 (cholinergic receptor nicotinic alpha 4 subunit)
- CHRNA5 (cholinergic receptor nicotinic alpha 5 subunit)
- CHRNA7 (cholinergic receptor nicotinic alpha 7 subunit)
- CHRNB4 (cholinergic receptor nicotinic beta 4 subunit)
- CLU (clusterin)
- ABCC2 (ATP binding cassette subfamily C member 2)
- CNR1 (cannabinoid receptor 1)
- CRH (corticotropin releasing hormone)
- CYP11A1 (cytochrome P450 family 11 subfamily A member 1)
- DRD1 (dopamine receptor D1)
- DRD2 (dopamine receptor D2)
- DRD3 (dopamine receptor D3)
- FAAH (fatty acid amide hydrolase)
- FGF2 (fibroblast growth factor 2)
- FOXG1 (forkhead box G1)
- GABRA5 (gamma-aminobutyric acid type A receptor subunit alpha5)
- GAD2 (glutamate decarboxylase 2)
- GAMT (guanidinoacetate N-methyltransferase)
- GNB3 (G protein subunit beta 3)
- GRIK1 (glutamate ionotropic receptor kainate type subunit 1)
- HTR1B (5-hydroxytryptamine receptor 1B)
- IDH2 (isocitrate dehydrogenase (NADP(+)) 2)
- IFNB1 (interferon beta 1)
- IL1B (interleukin 1 beta)
- IMPA1 (inositol monophosphatase 1)
- INS (insulin)
- KCNA2 (potassium voltage-gated channel subfamily A member 2)
- KCNJ11 (potassium inwardly rectifying channel subfamily J member 11)
- KCNQ2 (potassium voltage-gated channel subfamily Q member 2)
- LEP (leptin)
- LETM1 (leucine zipper and EF-hand containing transmembrane protein 1)
- MECP2 (methyl-CpG binding protein 2)
- MT3 (metallothionein 3)
- NGF (nerve growth factor)
- NGFR (nerve growth factor receptor)
- NOS1 (nitric oxide synthase 1)
- NOS2 (nitric oxide synthase 2)
- NPY (neuropeptide Y)
- OPRK1 (opioid receptor kappa 1)
- OPRM1 (opioid receptor mu 1)
- OXT (oxytocin/neurophysin I prepropeptide)
- PAM (peptidylglycine alpha-amidating monooxygenase)
- PDYN (prodynorphin)
- POLG (DNA polymerase gamma, catalytic subunit)
- POMC (proopiomelanocortin)
- PRKCD (protein kinase C delta)
- PTGS2 (prostaglandin-endoperoxide synthase 2)
- PVALB (parvalbumin)
- REST (RE1 silencing transcription factor)
- SLC1A1 (solute carrier family 1 member 1)
- SLC6A1 (solute carrier family 6 member 1)
- SLC6A2 (solute carrier family 6 member 2)
- SLC8A1 (solute carrier family 8 member A1)
- SLC8A3 (solute carrier family 8 member A3)
- SOD2 (superoxide dismutase 2)
- SST (somatostatin)
- SSTR2 (somatostatin receptor 2)
- CDKL5 (cyclin dependent kinase like 5)
- SYN2 (synapsin II)
- TBCD (tubulin folding cofactor D)
- TCF4 (transcription factor 4)
- TRH (thyrotropin releasing hormone)
- TSC1 (TSC complex subunit 1)
- SLC30A1 (solute carrier family 30 member 1)
- MPDZ (multiple PDZ domain crumbs cell polarity complex component)
- NRP2 (neuropilin 2)
- SIGMAR1 (sigma receptor chaperone 1)
- PNKP (polynucleotide kinase 3'-phosphatase)
- GHRL (ghrelin and obestatin prepropeptide)
- RBFOX1 (RNA binding fox-1 homolog 1)
- CNNM2 (cyclin and CBS domain divalent metal cation transport mediator 2)
- PLPPR1 (phospholipid phosphatase related 1)
- SLC17A7 (solute carrier family 17 member 7)
- MIB1 (MIB E3 ubiquitin protein ligase 1)
- PIGM (phosphatidylinositol glycan anchor biosynthesis class M)
- HCN1 (hyperpolarization activated cyclic nucleotide gated potassium channel 1)

Score 0.1 to 0.3 (73):
ABCB1, PCDH19, ADRA2B, ASPA, ATP1A1, SCARB2, CTNND2, DYRK1A, ERCC2, ERCC3, FGFR3, MTOR, FTL, GRIK2, GTF2E2, HNMT, NDST1, PIGC, PPP3CA, RELN, RAB27A, CLIP1, SARS1, SCN8A, ST3GAL3,
CNTN2, TK2, EZR, XK, RNF113A, TUSC3, PRSS12, CRADD, AIMP1, ADGRG1, PLAA, MED23, TECR, WARS2, SLC9A6, KDM5B, MAN1B1, TNIK, PLCB1, WASHC4, FRRS1L, ATXN10, CNTNAP2, DCPS, OSTM1,
SLC45A1, CRBN, RSRC1, CC2D1A, NSUN2, ANO10, LINS1, FMN2, FERRY3, MBOAT7, FBXO31, ZC3H14, PGAP1, EDC3, LMAN2L, MED25, TRAPPC9, PRRT2, METTL23, MPLKIP, B3GALNT2, SAMD12, GTF2H5

Score below 0.1, mostly text-mined (36):
- SCN1A (sodium voltage-gated channel alpha subunit 1)
- SYNJ1 (synaptojanin 1)
- ACP1 (acid phosphatase 1)
- HCN2 (hyperpolarization activated cyclic nucleotide gated potassium and sodium channel 2)
- CACNA1A (calcium voltage-gated channel subunit alpha1 A)
- CHD2 (chromodomain helicase DNA binding protein 2)
- CLCN1 (chloride voltage-gated channel 1)
- CMA1 (chymase 1)
- CYP3A4 (cytochrome P450 family 3 subfamily A member 4)
- ENG (endoglin)
- EPHB2 (EPH receptor B2)
- GABRB3 (gamma-aminobutyric acid type A receptor subunit beta3)
- GABRG2 (gamma-aminobutyric acid type A receptor subunit gamma2)
- HSPA1A (heat shock protein family A (Hsp70) member 1A)
- IL17A (interleukin 17A)
- KCNB1 (potassium voltage-gated channel subfamily B member 1)
- NUCLEOLIN (nucleolin multifunctional protein)
- NFE2L2 (NFE2 like bZIP transcription factor 2)
- PKD1 (polycystin 1, transient receptor potential channel interacting)
- MAPK1 (mitogen-activated protein kinase 1)
- MAP2K7 (mitogen-activated protein kinase kinase 7)
- PSEN1 (presenilin 1)
- RPS19 (ribosomal protein S19)
- SLC16A1 (solute carrier family 16 member 1)
- SOX10 (SRY-box transcription factor 10)
- TGFB1 (transforming growth factor beta 1)
- UGT2B7 (UDP glucuronosyltransferase family 2 member B7)
- BFIS1 (benign familial infantile convulsions)
- LGI1 (leucine rich glioma inactivated 1)
- HCN4 (hyperpolarization activated cyclic nucleotide gated potassium channel 4)
- SACM1L (SAC1 like phosphatidylinositide phosphatase)
- TBC1D9 (TBC1 domain family member 9)
- MCAT (malonyl-CoA-acyl carrier protein transacylase)
- MCTS1 (MCTS1 re-initiation and release factor)
- EFHC1 (EF-hand domain containing 1)
- OR2AG1 (olfactory receptor family 2 subfamily AG member 1)

UMLS: C0234533
